Organism: Xenopus laevis
Source: Gene Ontology annotations
Aspect: molecular function
Evidence codes: IEA electronic annotation

Genes annotated directly: enables, IEA (4):
- cdc20.L (cell division cycle 20 L homeolog)
- cdc20.S (cell division cycle 20 S homeolog)
- cdc20b.L (cell division cycle 20B L homeolog)
- fzr1.L (fizzy/cell division cycle 20 related 1 L homeolog)

GO term: ubiquitin-protein transferase activator activity
Binds to and increases the activity of a ubiquitin-protein transferase.
Identifier: GO:0097027
Parent terms: is a enzyme activator activity; is a ubiquitin-protein transferase regulator activity
